intraflagellar
Homo sapiens, Harmonizome dataset GeneRIF Biological Term Annotations

Set type: biological term
Association: gene-biological term associations from literature-supported statements describing functions of genes
Measurement: association by literature curation

Genes (7):
- TTC21B (tetratricopeptide repeat domain 21B)
- DNAAF2 (dynein axonemal assembly factor 2)
- WDR19 (WD repeat domain 19)
- IFT20 (intraflagellar transport 20)
- IFT81 (intraflagellar transport 81)
- IFT74 (intraflagellar transport 74)
- WDR35 (WD repeat domain 35)
